# MLXIP (MLX interacting protein)

Organism: Homo sapiens
Source: ChEA3 tissue library, liver
Content: genes co-expressed with the factor in samples of this tissue

Co-expressed genes (300):
MECP2 ICAM1 SBNO2 PTPN1 KLF7 DENND3 MAP3K3 PPP1R18 ZMIZ1 TBC1D1 CEP295NL PTPRE PLEKHM1 METRNL MLLT1 STING1 PKD1 RUNX1 HTRA1 MYO9B MAP3K12 ZSWIM4 SUSD6 FBXO32 CSF1
TLE3 DMWD ETV6 NFATC1 WASF2 SSH1 TNS3 SLC8B1 SLC41A1 PKD1P6 N4BP3 BRD4 IFI16 DGKD ARAP3 OSMR PALD1 MARK2 ITPKB TGFB3 PCSK7 DMPK CASP14 SAMD4B PLXND1
PLEKHM2 CHST11 NOTCH1 TGFBRAP1 ARID1B ITPRIP ASTL VGLL4 ADGRE2 ITPR1 SIM2 CACNB1 STAT3 TNFAIP2 KDM2A NOD1 SLAMF8 TRAF3 SIRPA SF1 MAPKAPK2 GFPT2 TXLNA ADAMTS4 PLEKHM1P1
MKNK2 KMT2D INF2 USP36 DLG4 ICOSLG PDGFB SRPX RHBDF2 GNA15 IL23A MAP4K2 SNX29 RP11-1023L17.2 AGAP3 NFKB1 CDCA7L HSPB7 MAP3K6 TCF4 PEDS1 DUSP7 CHST15 HSPG2 RASD2
NRARP GIT1 STARD9 TNS1 NFKB2 FLT1 SPEN AC138969.4 RILPL1 STAC2 HIVEP2 YBX3 PIEZO1 MACF1 PDZD2 BHLHE41 PHF21A SLC35E2B MEF2D NODAL RILPL2 USP4 PRRC2B GLI3 PROSER3
SEMA4B NLRC5 SH3PXD2B KIAA0930 BAZ2A ANKLE2 ABLIM2 RELB MN1 SETD1B WNT4 FBRS FOXC1 RTEL1-TNFRSF6B RNF24 CUX1 LFNG KAT6A TPCN1 RHOQ TNRC18 CAMTA2 SLCO3A1 PEAK1 HEG1
ITGA8 ANKRD28 PRDM8 STAB1 TRRAP SYNGAP1 ELL ARHGDIA CBL PTGIS VPS37B DENND5A ARHGEF2 ATP2C1 ATG16L2 SIN3B ZFPM2 MED26 PDGFRA ELK3 FMNL3 PCDHGB2 MAFG GLIS2 DNAJB6
PLCB3 EML3 SHANK3 ZNF598 RFX1 VDR ESYT2 KMT2A TNFRSF9 UBE2H SKI TNPO3 TMEM255B IER3 MNT MTF1 MAT2A PGS1 FOXO3 TMEM45A PHC2 CEP164 RGS3 PHF20 WT1
DDIT4 BCL2L11 IGSF10 CREBBP SNAI1 PKD1P1 SRRM2 KCTD10 ODF2 BLOC1S6 TNFRSF8 DNAJC5 TGFB1 SLC35E1 GDI1 SRCAP KDM6B MAU2 IGFBP4 FTH1 WDR19 ARHGEF4 ME3 SETD1A GRIN2C
MORC4 MYBPH RASA3 HS3ST2 REL MEDAG IL1R1 PML NFKBID UAP1L1 HDAC7 CFLAR TRAF3IP2 PLEKHG5 CD37 POM121C GAS1 CASP4 ORAI2 VIM ADAMTS7 STON1 TNFRSF1A MAP7D1 KLHL36
RSPO1 CLSTN1 TNFAIP6 TNK2 ITGA3 CIC CYBRD1 NCOR2 HAS1 IRAK1 DNAJA4 GATAD2A IRAK3 RIPOR1 IL3RA MBD6 XYLT1 CTD-2105E13.6 GATAD2B ZEB2 BCL3 PAPLN PMS2CL C2CD3 RFX2
CEMIP GPNMB BBS5 SLC12A7 PSAP LEP PPRC1 ANGPTL4 ACTG1 CCNI VOPP1 IGFBP5 WNT9A NPAP1P6 DGKH FAM120A HIP1 TMEM268 PCDHB9 JAG2 SEC14L1 C15orf62 NDST2 ARHGEF7 PDXK
